Organism: Escherichia coli K-12 MG1655
Source: iModulonDB, dataset precise1k
Method: independent component analysis of an RNA expression compendium
Expression variance explained: 0.04%

Member genes:
- ydfR (b1555): Qin prophage; protein YdfR [Function unknown]
- rzpR (b1362): Rac prophage; putative endopeptidase RzpR [Function unknown]
- intG (b1936): putative defective phage integrase [Replication, recombination and repair]
- yfaH (b2238): putative uncharacterized protein YfaH [Transcription]
- yfdT (b2363): CPS-53 (KpLE1) prophage; protein YfdT
- ynfO (b4533): Qin prophage; protein YnfO [Function unknown]
- ypjJ (b4548): CP4-57 prophage; DUF987 domain-containing protein YpjJ [Function unknown]

iModulon: ypjJ iModulon
Function: Unknown
Category: Uncharacterized
